Organism: Bos taurus
Source: Gene Ontology annotations
Aspect: biological process
Evidence codes: IEA electronic annotation

Genes annotated directly (1):
- CLOCK (clock circadian regulator): involved in, IEA

GO term: regulation of type B pancreatic cell development
Any process that modulates the frequency, rate or extent of pancreatic B cell development.
Identifier: GO:2000074
Synonyms: regulation of pancreatic B cell development; regulation of pancreatic beta cell development
Parent terms: is a regulation of cell development
Regulates: regulates type B pancreatic cell development
